# Acute Uveitis

Organism: Rattus norvegicus
Source: Rat Genome Database disease ontology annotations
Evidence codes: IEP expression pattern; ISO sequence orthology

Inflammation of part or all of the uvea, the middle (vascular) tunic of the eye, having a quick onset and relatively short course.

Genes annotated directly (1):
- Crp (C-reactive protein): IEP PMID:24697218; ISO PMID:11914210

Further genes annotated to more specific terms (5):
- Il1rn (interleukin 1 receptor antagonist)
- Akr1b1 (aldo-keto reductase family 1 member B1)
- Ccl2 (C-C motif chemokine ligand 2)
- Thbd (thrombomodulin)
- Serpinf1 (serpin family F member 1)

Identifier: DOID:9005171
Parent terms: is a uveitis
Child terms with annotated genes: Acute Anterior Uveitis (5)
